# pronephric nephron development

Organism: Bos taurus
Source: Gene Ontology annotations
Aspect: biological process
Evidence codes: ISS sequence or structural similarity

The process whose specific outcome is the progression of the pronephric nephron over time, from its formation to the mature structure. A pronephric nephron is the functional unit of the pronephros.

Genes annotated directly (1):
- SEC61A1 (SEC61 translocon subunit alpha 1): involved in, ISS

Identifier: GO:0039019
Parent terms: is a nephron development; part of pronephros development
